# PMC6450748 F10

Organism: Homo sapiens
Source: Enrichr library PFOCR Pathways 2023
Set type: genes read from a pathway figure of a published paper
Resource: https://pfocr.wikipathways.org/

Genes (42):
- UQCRC2 (ubiquinol-cytochrome c reductase core protein 2)
- PC (pyruvate carboxylase)
- ATP5F1C (ATP synthase F1 subunit gamma)
- MPC2 (mitochondrial pyruvate carrier 2)
- AUH (AU RNA binding methylglutaconyl-CoA hydratase)
- HMGCS2 (3-hydroxy-3-methylglutaryl-CoA synthase 2)
- IDH2 (isocitrate dehydrogenase (NADP(+)) 2)
- GOT2 (glutamic-oxaloacetic transaminase 2)
- ALDH2 (aldehyde dehydrogenase 2 family member)
- CPT2 (carnitine palmitoyltransferase 2)
- ACOT13 (acyl-CoA thioesterase 13)
- ATP5F1B (ATP synthase F1 subunit beta)
- PCX
- ACADM (acyl-CoA dehydrogenase medium chain)
- GLUD1 (glutamate dehydrogenase 1)
- FH (fumarate hydratase)
- DLD (dihydrolipoamide dehydrogenase)
- OTC (ornithine transcarbamylase)
- DECR1 (2,4-dienoyl-CoA reductase 1)
- SOD2 (superoxide dismutase 2)
- MDH2 (malate dehydrogenase 2)
- NDUFS1 (NADH:ubiquinone oxidoreductase core subunit S1)
- ETFDH (electron transfer flavoprotein dehydrogenase)
- PRDX5 (peroxiredoxin 5)
- NDUFA2 (NADH:ubiquinone oxidoreductase subunit A2)
- ETFA (electron transfer flavoprotein subunit alpha)
- FLNB (filamin B)
- HADHA (hydroxyacyl-CoA dehydrogenase trifunctional multienzyme complex subunit alpha)
- NDUFB3 (NADH:ubiquinone oxidoreductase subunit B3)
- DHRS4 (dehydrogenase/reductase 4)
- ACSF2 (acyl-CoA synthetase family member 2)
- ATP5F1E (ATP synthase F1 subunit epsilon)
- ETFB (electron transfer flavoprotein subunit beta)
- GPX1 (glutathione peroxidase 1)
- IVD (isovaleryl-CoA dehydrogenase)
- ACAA2 (acetyl-CoA acyltransferase 2)
- ACADS (acyl-CoA dehydrogenase short chain)
- SDHA (succinate dehydrogenase complex flavoprotein subunit A)
- SUCLA2 (succinate-CoA ligase ADP-forming subunit beta)
- ACAT1 (acetyl-CoA acetyltransferase 1)
- ATP5F1A (ATP synthase F1 subunit alpha)
- ATP5F1D (ATP synthase F1 subunit delta)

Study: PMC6450748
